Gene set: Transcription factor, fork head
Species: Homo sapiens
Database: Harmonizome dataset InterPro Predicted Protein Domain Annotations
Link: https://www.ebi.ac.uk/interpro/entry/IPR001766
Set type: protein domain
Association: protein-protein domain associations by sequence similarity to domain signatures
Measurement: association by computational motif search

Genes (48):
FOXA1, FOXA2, FOXA3, FOXB1, FOXB2, FOXC1, FOXC2, FOXD1, FOXD2, FOXD3, FOXD4, FOXD4L1, FOXD4L3, FOXD4L4, FOXD4L5, FOXD4L6, FOXE1, FOXE3, FOXF1, FOXF2, FOXG1, FOXH1, FOXI1, FOXI2, FOXI3,
FOXJ1, FOXJ2, FOXJ3, FOXK1, FOXK2, FOXL1, FOXL2, FOXM1, FOXN1, FOXN2, FOXN3, FOXN4, FOXO1, FOXO3, FOXO4, FOXP1, FOXP2, FOXP3, FOXP4, FOXQ1, FOXR1, FOXR2, FOXS1
